Organism: Homo sapiens
Source: miEAA, miRBase Seed family mature

microRNAs (1):
- hsa-miR-27b-5p

microRNA set: GAGCUUA
